tRNA-specific adenosine-34 deaminase activity
Sus scrofa, Gene Ontology annotations

Catalysis of the reaction: adenosine34 in tRNA + H2O + H+ = inosine34 in tRNA + NH4+.

Identifier: GO:0052717
Synonyms: tRNA(Ala)-A34 deaminase activity
Parent terms: is a tRNA-specific adenosine deaminase activity
Aspect: molecular function
Evidence codes: IBA biological aspect of ancestor; IEA electronic annotation

Genes annotated directly (1):
- ADAT2 (adenosine deaminase tRNA specific 2): enables, IEA; IBA
